hydro-lyase activity (GO:0016836)
Caenorhabditis elegans, WormEnrichr library GO Molecular Function AutoRIF Predicted zscore

Set type: genes predicted for the term from their co-expression with genes already linked to it

Genes (200):
AC3.5, acds-10, acs-14, acs-5, act-5, ads-1, adt-2, aldo-1, alh-12, alh-6, alp-1, ampd-1, apy-1, aqp-7, asb-2, asg-2, atic-1, atn-1, bas-1, bcat-1, best-14, bgal-2, C05C12.4, C05D12.3, C14H10.3,
C18B2.3, C18B2.5, C18E9.9, C23H3.2, C26B9.5, C29F3.7, C31H5.6, C46G7.1, C46G7.2, cah-3, cah-4, catp-7, cdr-6, ceh-18, cgr-1, clec-56, clec-57, cpz-2, csq-1, ctl-2, ctsa-2, ctsa-3.1, D1054.8, D2092.4, daf-22,
dhcr-24, dhs-28, dhs-3, dpyd-1, dsc-4, elo-2, eppl-1, exc-15, F08F3.4, F09B12.3, F09E5.3, F16F9.4, F17C8.9, F21D5.3, F32H5.1, F35C8.5, F36A2.3, F39H12.3, F40A3.6, F40F8.4, F43D2.6, F47G3.1, F49E2.2, F53B3.6, F55A11.6,
F56F10.1, F58B4.5, far-8, fdr-1, gas-1, gba-1, gcp-2.1, gcst-1, glt-1, gob-1, got-1.2, gpd-2, gpd-3, gst-13, gst-26, gst-27, gst-28, gst-36, gst-42, gst-6, gta-1, gyg-1, H43E16.1, haf-4, haf-9,
hmit-1.3, hpd-1, idhg-2, ifb-2, inx-16, ipgm-1, ipla-7, itx-1, K09E2.3, K11D9.3, kcc-2, kin-1, kin-2, klp-4, kola-5, lbp-6, lec-10, lev-11, lim-9, mans-2, mct-3, mct-4, mlc-1, mua-6, ncs-2,
nep-22, nhx-2, nkb-3, nlt-1, nrfl-1, nspg-10, nspg-13, nspg-14, nspg-6, nspg-7.1, nspg-9, oatr-1, pah-1, pbo-1, pcp-1, pcp-3, pgp-3, pho-1, pmp-2, prdh-1, ptr-14, pxmp-4, R07E3.1, R09F10.1, R09H10.5,
R102.4, R10H10.3, ras-2, rcs-1, rhr-1, rskn-2, saeg-1, scav-1, slc-36.2, snf-3, spig-11, spin-1, sptl-2, strt-10, T08B1.1, T10G3.3, T21C9.6, tdo-2, tmem-135, trak-1, tre-3, ttr-18, ttr-31, ttr-46, ucr-2.1,
ucr-2.2, ugt-17, ugt-48, vha-11, vha-12, vha-16, vha-20, vha-6, W10C8.5, Y106G6H.1, Y32F6A.4, Y43C5A.2, Y43E12A.2, Y43F8C.13, Y49E10.18, Y54E10A.17, Y54F10AM.8, Y7A5A.1, zig-12, zipt-2.1, ZK1058.9, ZK1320.2, ZK1320.3, ZK1321.4, zyx-1
